Gene list: Insulin-like growth factor 1 resistance to
Species: Homo sapiens
Database: Enrichr library Rare Diseases AutoRIF Gene Lists
Set type: genes associated with a disease
Resource: https://amp.pharm.mssm.edu/geneshot/

Genes (116):
ACE, ADIPOQ, AGA, AKT1, ANG, APOE, APP, ARC, BAD, BAX, BCL2, BCL2L1, BCR, BDNF, BID, BIRC5, BRAF, BRCA1, C2, CA2, CASP3, CASP8, CD36, CD4, CDKN1B,
CRP, CYP19A1, EGF, EGFR, EIF4E, EIF4EBP1, ERBB2, ERBB3, FAS, FBXO32, FGF1, FGF2, FGF21, FOS, FOXO3, GAPDH, GHR, GHRH, GK, GLA, GRB2, GSK3B, HBA1, HEBP1, HGF,
HIF1A, HP, IGF1, IGF1R, IGF2, IGF2R, IGFALS, IGFBP1, IGFBP3, IGFBP5, IGHD, IL6, INS, INSR, IRS1, IRS2, JAK2, KIT, KRAS, KY, LPL, M6PR, MSC, MSTN, MTOR,
MYC, MYOG, NFE2L2, NPY, PCNA, PDGFRB, PGC, PI3, PIK3CA, POMC, PPARGC1A, PRL, PTEN, PTGS2, PTH, PYY, REN, RETN, RHO, RHOA, RICTOR, SHBG, SIRT1, SLC2A1, SLC2A4,
SOCS2, SOCS3, SRC, STAT1, STAT3, STAT5A, STAT5B, TG, TGFB1, TNF, TNFSF10, TRH, TTPA, TYR, VEGFA, XIAP
